Organism: Drosophila melanogaster
Source: FlyEnrichr library GO Biological Process GeneRIF
Set type: genes linked to the term through PubMed papers that mention both

Genes (12):
- br (broad)
- Camp (Cathelicidin-like antimicrobial protein)
- cg (combgap)
- Desat1 (Desaturase 1)
- EcR (Ecdysone receptor)
- InR (Insulin-like receptor)
- Nup98-96 (Nucleoporin 98-96kD)
- rk (rickets)
- Sgs3 (Salivary gland secretion 3)
- tor (torso)
- trk (trunk)
- tsl (torso-like)

Set: regulation of hormone levels (GO:0010817)
